Disease: Reis-Bucklers corneal dystrophy
Species: Drosophila melanogaster
Database: Alliance of Genome Resources disease annotations
Description: An epithelial-stromal TGFBI dystrophy that is characterized by recurrent erosions and irregular geographic opacification located in the cornea, proteinaceous deposits in the anterior stroma and subepithelium, and progressive early vision loss, and has material basis in heterozygous mutation of transforming growth factor beta-induced gene located in chromosome 5q31.1, which encodes keratoepithelin. Abnormalities lead to increased protein deposition and disruption especially of Bowman's membrane of the cornea.
Identifier: DOID:0060453
Synonyms: anterior limiting membrane dystrophy type I; CDB1; CDRB; corneal dystrophy of Bowman layer, type 1; corneal dystrophy of Bowman layer, type I; corneal dystrophy, Reis-Bucklers type
Parent terms: is a epithelial-stromal TGFBI dystrophy
Evidence codes: IEA electronic annotation

Associated genes (1):
- mfas (midline fasciclin): implicated via orthology, IEA based on TGFBI (Hsa)
